Emp2
Mus musculus, miEAA, miRTarBase mature

microRNAs (4):
mmu-miR-362-5p, mmu-miR-207, mmu-miR-340-5p, mmu-miR-1903
